Organism: Homo sapiens
Source: Enrichr library BioPlex 2017
Set type: proteins that physically interact with the named protein or belong to its complex
Resource: http://bioplex.hms.harvard.edu/

Genes (38):
CCDC22, CTAGE1, CREB1, HAO2, CD1E, SRPRB, RGPD8, RGPD5, TMPRSS11B, TAFA4, TRAF4, CTAGE8, CTAGE6, COMMD3, ADGRG5, ANO6, CEP55, MIA3, LPAR1, EML4, BCHE, MPRIP, SERPINA10, GPRC5C, OCLN,
ABCB10, CREM, GPR21, IDE, SERPINA5, MTFR1, EEF1A2, SLC39A5, ATF1, COMMD2, RGPD3, ARSG, SERPINA12

Gene list: CTAGE5
